Gene list: retinal cell line
Species: Homo sapiens
Database: Harmonizome dataset TISSUES Text-mining Tissue Protein Expression Evidence Scores
Set type: tissue
Association: protein-tissue associations from automated text-mining of biomedical literature
Measurement: association by text-mining

Genes (68):
- NXNL1 (nucleoredoxin like 1)
- RLBP1 (retinaldehyde binding protein 1)
- MLXIPL (MLX interacting protein like)
- MFRP (membrane frizzled-related protein)
- MSI1 (musashi RNA binding protein 1)
- GSTO1 (glutathione S-transferase omega 1)
- NRN1 (neuritin 1)
- EFEMP1 (EGF-like fibulin extracellular matrix protein 1)
- POU4F3 (POU class 4 homeobox 3)
- ROM1 (retinal outer segment membrane protein 1)
- PRKCA (protein kinase C alpha)
- HCAR2 (hydroxycarboxylic acid receptor 2)
- C1QTNF5 (C1q and TNF related 5)
- POU4F2 (POU class 4 homeobox 2)
- ABCA4 (ATP binding cassette subfamily A member 4)
- RPS6KA1 (ribosomal protein S6 kinase A1)
- FKBP5 (FKBP prolyl isomerase 5)
- CYP24A1 (cytochrome P450 family 24 subfamily A member 1)
- CASP3 (caspase 3)
- PDC (phosducin)
- PAOX (polyamine oxidase)
- HTN3 (histatin 3)
- FKBP4 (FKBP prolyl isomerase 4)
- RPTOR (regulatory associated protein of MTOR complex 1)
- HTRA1 (HtrA serine peptidase 1)
- ATG7 (autophagy related 7)
- DRD4 (dopamine receptor D4)
- ERN1 (endoplasmic reticulum to nucleus signaling 1)
- RPE65 (retinoid isomerohydrolase RPE65)
- ATF6 (activating transcription factor 6)
- GPX3 (glutathione peroxidase 3)
- ATG5 (autophagy related 5)
- NEFM (neurofilament medium chain)
- GCLC (glutamate-cysteine ligase catalytic subunit)
- NEFH (neurofilament heavy chain)
- PAX6 (paired box 6)
- CYP27B1 (cytochrome P450 family 27 subfamily B member 1)
- BDNF (brain derived neurotrophic factor)
- CCND3 (cyclin D3)
- CFH (complement factor H)
- PGK1 (phosphoglycerate kinase 1)
- STX1A (syntaxin 1A)
- NEUROD1 (neuronal differentiation 1)
- RPS6 (ribosomal protein S6)
- P2RX7 (purinergic receptor P2X 7)
- GFAP (glial fibrillary acidic protein)
- NTF4 (neurotrophin 4)
- ANXA2 (annexin A2)
- BCL2L1 (BCL2 like 1)
- CX3CR1 (C-X3-C motif chemokine receptor 1)
- GSTM2 (glutathione S-transferase mu 2)
- EIF4EBP1 (eukaryotic translation initiation factor 4E binding protein 1)
- CYP2C9 (cytochrome P450 family 2 subfamily C member 9)
- GABBR1 (gamma-aminobutyric acid type B receptor subunit 1)
- CNTF (ciliary neurotrophic factor)
- HBEGF (heparin binding EGF like growth factor)
- DNTT (DNA nucleotidylexotransferase)
- SOCS3 (suppressor of cytokine signaling 3)
- MTOR (mechanistic target of rapamycin kinase)
- STAT3 (signal transducer and activator of transcription 3)
- SOX2 (SRY-box transcription factor 2)
- LDLR (low density lipoprotein receptor)
- IRS1 (insulin receptor substrate 1)
- NES (nestin)
- NOTCH1 (notch receptor 1)
- EIF2AK3 (eukaryotic translation initiation factor 2 alpha kinase 3)
- PGF (placental growth factor)
- PPIG (peptidylprolyl isomerase G)
